HP_ABNORMAL_LATERAL_VENTRICLE_MORPHOLOGY
Homo sapiens, MSigDB 2026.2.Hs, Human Phenotype Ontology

Abnormal lateral ventricle morphology. A morphological anomaly of the lateral ventricle. []

Exact source: HP:0030047

Members (146):
ACBD6, ADNP, CLCN3, USP18, TUBA8, RAB3GAP1, NDUFB11, NRCAM, RPS6KC1, MEF2C, PSAT1, SNAPIN, TNFRSF11A, PDHA1, ALG2, GRIN1, HNRNPH1, SLC35A2, GCDH, VPS51, KIAA0753, PIGG, SMAD2, GAN, MTHFS,
SATB1, ERMARD, KCNJ6, TUBB2B, GTF3C3, TMEM147, COASY, SRPK3, CREBBP, CCDC174, NOTCH3, FRA10AC1, KDM2B, ZEB2, MPDZ, EIF2B5, EBF3, TREM2, PTPN23, ODC1, DNM1, KIDINS220, STAG2, NADK2, PTPMT1,
SEC31A, CSPP1, VPS13A, KIF26A, PUS3, EML1, ASPM, TTC5, PEX2, AHI1, NAA80, YIPF5, KLHL15, SPRED2, SMG9, ATP6AP2, TMEM63B, D2HGDH, LIPT2, ASXL3, GPSM2, BICD2, COG1, COX7B, NCAPG2,
ZIC1, PPP2R5D, ZNF148, WSB2, EP300, DHCR7, HS6ST2, VRK1, TAF8, RNU6ATAC, MAPKAPK5, GRN, RNU7-1, CUX1, TYROBP, ARSI, KIAA0586, SON, KDM1A, DTYMK, ALDH3A2, NFIX, NEK1, KDM6A, ESAM,
RAC1, DOCK6, HCCS, ACP5, NSD1, TAOK1, GFM2, ANKRD11, COG5, TUBB3, WARS2, DCX, IFT56, PIGA, KCTD1, SLC4A10, KAT6B, ZIC2, ALG13, GLUL, NDE1, CLTC, RNU4ATAC, SNRPN, PEX10,
ZRSR2, LONP1, SPG11, RBMX, DHX37, FBXW11, ZNF462, MDGA2, EZH2, PPP1R12A, LARGE1, ALDH6A1, YY1, RNU4-2, COL4A2, FANCI, PGAP3, KMT2D, AARS2, MED25, PLXNA1
